# histone H2A deubiquitinase activity

Organism: Canis lupus familiaris
Source: Gene Ontology annotations
Aspect: molecular function
Evidence codes: IEA electronic annotation

A histone deubiquitinase that cleaves ubiquitin from a histone H2A protein to which it is conjugated.

Genes annotated directly (1):
- USP16 (ubiquitin specific peptidase 16): enables, IEA

Identifier: GO:0140950
Parent terms: is a histone deubiquitinase activity
